Organism: Mus musculus
Source: miEAA, miRBase Seed family mature

microRNAs (1):
- mmu-miR-6942-3p

microRNA set: UAUGGUU
